Organism: Mus musculus
Source: Gene Ontology annotations
Aspect: biological process
Evidence codes: IEA electronic annotation; ISO sequence orthology; ISS sequence or structural similarity

Genes annotated directly (1):
- Eif4enif1 (eukaryotic translation initiation factor 4E nuclear import factor 1): involved in, ISS; IEA; ISO

GO term: negative regulation of deadenylation-dependent decapping of nuclear-transcribed mRNA
Any process that stops, prevents, or reduces the frequency, rate or extent of deadenylation-dependent decapping of nuclear-transcribed mRNA.
Identifier: GO:0106289
Parent terms: is a regulation of deadenylation-dependent decapping of nuclear-transcribed mRNA; is a negative regulation of mRNA catabolic process
Regulates: negatively regulates deadenylation-dependent decapping of nuclear-transcribed mRNA
